auditory receptor cell stereocilium organization
Danio rerio, ZFIN single-gene phenotypes, by affected structure or process

A process that is carried out at the cellular level which results in the assembly, arrangement of constituent parts, or disassembly of a stereocilium. A stereocilium is an actin-based protrusion from the apical surface of auditory hair cells.

Identifier: GO:0060088
Synonyms: auditory receptor cell stereocilium organisation
Parent terms: is a inner ear receptor cell stereocilium organization; part of auditory receptor cell morphogenesis
Aspect: biological process

Genes whose perturbation gives this phenotype (2):
- myo7aa (myosin VIIAa): (disrupted) myo7aa<tc320b/tc320b> ZDB-PUB-201229-31
- ncoa3 (nuclear receptor coactivator 3): (disrupted) ncoa3<bsl456/bsl456>; hu5910Tg; um14Tg ZDB-PUB-201217-13
